# abnormal bending of tail

Organism: Xenopus laevis
Source: Xenbase phenotype annotations

Any abnormal bending of the tail.

Genes whose perturbation gives this phenotype (18):
- atp4a.L (ATPase H+/K+ transporting subunit alpha L homeolog): morpholino injection PMID:22832275
- atp4a.S (ATPase H+/K+ transporting subunit alpha S homeolog): morpholino injection PMID:22832275
- ccdc88c.L (coiled-coil domain containing 88C L homeolog): mRNA injection PMID:16026968
- ccdc88c.S (coiled-coil domain containing 88C S homeolog): mRNA injection PMID:16026968
- cdx1.L (caudal type homeobox 1 L homeolog): morpholino injection PMID:38522664
- cdx1.S (caudal type homeobox 1 S homeolog): morpholino injection PMID:38522664
- dse.L (dermatan sulfate epimerase L homeolog): morpholino injection PMID:27101845
- dse.S (dermatan sulfate epimerase S homeolog): morpholino injection PMID:27101845
- eps15l1.L (epidermal growth factor receptor pathway substrate 15-like 1 L homeolog): mRNA injection PMID:22724065; morpholino injection PMID:22724065
- eps15l1.S (epidermal growth factor receptor pathway substrate 15-like 1 S homeolog): mRNA injection PMID:22724065; morpholino injection PMID:22724065
- exosc9.L (exosome component 9 L homeolog): morpholino injection PMID:26546114
- rdh10.L (retinol dehydrogenase 10 L homeolog): morpholino injection PMID:22291023
- rdh10.S (retinol dehydrogenase 10 S homeolog): morpholino injection PMID:22291023
- sdr16c5.L (short chain dehydrogenase/reductase family 16C member 5 L homeolog): morpholino injection PMID:22291023
- shh.L (sonic hedgehog L homeolog): morpholino injection PMID:21276789
- shh.S (sonic hedgehog S homeolog): morpholino injection PMID:21276789
- smad1.L (SMAD family member 1 L homeolog): morpholino injection PMID:26548531
- smad1.S (SMAD family member 1 S homeolog): morpholino injection PMID:26548531

Identifier: XPO:0103702
Synonyms: abnormally bending tail
